Compound: Bexarotene
Species: Homo sapiens
Database: DSigDB
Evidence: PubChem bioassay activity

Targets (8):
- BLM (BLM RecQ like helicase): Potency 68.0496 uM
- CYP19A1 (cytochrome P450 family 19 subfamily A member 1): Potency 61.1306 uM
- ESR1 (estrogen receptor 1): Potency 3.7578 uM; Ratio Potency (uM) 10.9622 uM; Potency 17.3739 uM; ER Potency (uM) 18.8336 uM
- HSPB1 (heat shock protein family B (small) member 1): Ratio Potency (uM) 21.13 uM
- KAT2A (lysine acetyltransferase 2A): Potency 6.3096 uM
- NR3C1 (nuclear receptor subfamily 3 group C member 1): Potency 9.77 uM
- PPARG (peroxisome proliferator activated receptor gamma)
- USP1 (ubiquitin specific peptidase 1): Potency 22.3872 uM
